GO term: macrophage colony-stimulating factor receptor binding
Species: Homo sapiens
Database: Gene Ontology annotations
Description: Binding to a macrophage colony-stimulating factor receptor.
Identifier: GO:0005157
Synonyms: M-CSF receptor binding; macrophage colony stimulating factor receptor binding
Parent terms: is a cytokine receptor binding
Aspect: molecular function
Evidence codes: IBA biological aspect of ancestor; IDA direct assay; IEA electronic annotation; ISS sequence or structural similarity; TAS traceable author statement

Genes annotated directly (3):
- CSF1 (colony stimulating factor 1): enables, TAS PMID:2460758; IEA; ISS PMID:19017797
- IL34 (interleukin 34): enables, IDA PMID:18467591; IEA; IBA
- STAP1 (signal transducing adaptor family member 1): enables, IEA
